tRNA threonylcarbamoyladenosine modification
Drosophila melanogaster, Gene Ontology annotations

The attachment of a carbonyl group and a threonine to the amino group of the adenine residue immediately 3' of the anticodon, in tRNAs that decode ANN codons (where N is any base).

Identifier: GO:0002949
Synonyms: t6A biosynthesis; t6A biosynthetic process; t6A tRNA modification; threonylcarbamoyladenosine anabolism; threonylcarbamoyladenosine biosynthesis; threonylcarbamoyladenosine biosynthetic process
Parent terms: is a tRNA modification
Child terms with annotated genes: mitochondrial tRNA threonylcarbamoyladenosine modification (1)
Aspect: biological process
Evidence codes: IBA biological aspect of ancestor; IEA electronic annotation; IMP mutant phenotype; ISS sequence or structural similarity

Genes annotated directly (3):
- Tcs1 (Threonyl-carbamoyl synthesis 1): involved in, ISS; IBA
- Tcs4 (Threonyl-carbamoyl synthesis 4): involved in, IEA
- Tcs3 (Threonyl-carbamoyl synthesis 3): involved in, IMP PMID:26063805; IMP PMID:26516084; IEA; ISS PMID:25629598
